Vitamin K-dependent protein C (PROC)
Therapeutic Target Database, successful target

Gene: PROC
Synonyms: Vitamin K-dependent protein C light chain; Vitamin K-dependent protein C heavy chain; PROC; Blood coagulation factor XIV; Autoprothrombin IIA; Anticoagulant protein C; Activation peptide
Class: Peptidase
EC number: EC 3.4.21.69
Function: Protein C is avitamin K-dependent serine protease that regulates blood coagulation by inactivating factors Va and VIIIa in the presence of calcium ions and phospholipids.

Drugs by highest clinical status
Approved: Sodium Tetradecyl Sulfate (inhibitor)
Phase 3: Ancrod (modulator)
Phase 2: 3K3A-APC (modulator)
Discontinued in Phase 1: GED-aPC (modulator)
Investigative: RPR-120844 (inhibitor); RPR-118071 (inhibitor); PMID24418773C37 (inhibitor)
